Organism: Homo sapiens
Source: Enrichr library DisGeNET
Set type: genes associated with a disease
Resource: https://www.disgenet.org

Genes (137):
- WT1 (WT1 transcription factor)
- BRCA2 (BRCA2 DNA repair associated)
- MSH2 (mutS homolog 2)
- ECE1 (endothelin converting enzyme 1)
- NLRP12 (NLR family pyrin domain containing 12)
- MLH3 (mutL homolog 3)
- SDHD (succinate dehydrogenase complex subunit D)
- ALAD (aminolevulinate dehydratase)
- LIMK1 (LIM domain kinase 1)
- MT-TS2 (mitochondrially encoded tRNA serine 2 (AGU/C))
- PALB2 (partner and localizer of BRCA2)
- MT-TW (mitochondrially encoded tRNA tryptophan)
- FAN1 (FANCD2 and FANCI associated nuclease 1)
- CD55 (CD55 molecule (Cromer blood group))
- GBA1 (glucosylceramidase beta 1)
- EDN3 (endothelin 3)
- ABCA1 (ATP binding cassette subfamily A member 1)
- RFC2 (replication factor C subunit 2)
- KRAS (KRas proto-oncogene, GTPase)
- POLG (DNA polymerase gamma, catalytic subunit)
- IL10 (interleukin 10)
- MET (MET proto-oncogene, receptor tyrosine kinase)
- MVK (mevalonate kinase)
- TP53 (tumor protein p53)
- KLRC4 (killer cell lectin like receptor C4)
- REST (RE1 silencing transcription factor)
- CLIP2 (CAP-Gly domain containing linker protein 2)
- CDKN2A (cyclin dependent kinase inhibitor 2A)
- PIK3CA (phosphatidylinositol-4,5-bisphosphate 3-kinase catalytic subunit alpha)
- SLC25A26 (solute carrier family 25 member 26)
- FSHR (follicle stimulating hormone receptor)
- MT-ND6 (mitochondrially encoded NADH dehydrogenase 6)
- PTPN22 (protein tyrosine phosphatase non-receptor type 22)
- TLR4 (toll like receptor 4)
- HMBS (hydroxymethylbilane synthase)
- ALDOB (aldolase, fructose-bisphosphate B)
- NLRP3 (NLR family pyrin domain containing 3)
- MT-TF (mitochondrially encoded tRNA phenylalanine)
- DNASE1L3 (deoxyribonuclease 1L3)
- RRM2B (ribonucleotide reductase regulatory TP53 inducible subunit M2B)
- HBB (hemoglobin subunit beta)
- PPOX (protoporphyrinogen oxidase)
- GDNF (glial cell derived neurotrophic factor)
- GHSR (growth hormone secretagogue receptor)
- CEL (carboxyl ester lipase)
- ABCG5 (ATP binding cassette subfamily G member 5)
- GLA (galactosidase alpha)
- PRTN3 (proteinase 3)
- CTNNB1 (catenin beta 1)
- MT-TL1 (mitochondrially encoded tRNA leucine 1 (UUA/G))
- POU6F2 (POU class 6 homeobox 2)
- C4A (complement C4A (Chido/Rodgers blood group))
- SCARB2 (scavenger receptor class B member 2)
- MT-CO2 (mitochondrially encoded cytochrome c oxidase II)
- SPINK1 (serine peptidase inhibitor Kazal type 1)
- MCM6 (minichromosome maintenance complex component 6)
- TYMP (thymidine phosphorylase)
- FAS (Fas cell surface death receptor)
- SAA1 (serum amyloid A1)
- SMAD4 (SMAD family member 4)
- CTLA4 (cytotoxic T-lymphocyte associated protein 4)
- CFTR (CF transmembrane conductance regulator)
- MT-TS1 (mitochondrially encoded tRNA serine 1 (UCN))
- STAT4 (signal transducer and activator of transcription 4)
- HLA-DPB1 (major histocompatibility complex, class II, DP beta 1)
- MEFV (MEFV innate immunity regulator, pyrin)
- MT-CO1 (mitochondrially encoded cytochrome c oxidase I)
- EDNRB (endothelin receptor type B)
- TSC2 (TSC complex subunit 2)
- NRTN (neurturin)
- CPA1 (carboxypeptidase A1)
- SOX10 (SRY-box transcription factor 10)
- EPCAM (epithelial cell adhesion molecule)
- CNR1 (cannabinoid receptor 1)
- MSH6 (mutS homolog 6)
- PRSS1 (serine protease 1)
- STK11 (serine/threonine kinase 11)
- CASR (calcium sensing receptor)
- PMS1 (PMS1 homolog 1, mismatch repair system component)
- MT-TQ (mitochondrially encoded tRNA glutamine)
- ERAP1 (endoplasmic reticulum aminopeptidase 1)
- UBAC2 (UBA domain containing 2)
- PMS2 (PMS1 homolog 2, mismatch repair system component)
- HFE (homeostatic iron regulator)
- TET2 (tet methylcytosine dioxygenase 2)
- NME1 (NME/NM23 nucleoside diphosphate kinase 1)
- F5 (coagulation factor V)
- HLA-B (major histocompatibility complex, class I, B)
- ABCG8 (ATP binding cassette subfamily G member 8)
- SEMA3D (semaphorin 3D)
- TRIP13 (thyroid hormone receptor interactor 13)
- MLH1 (mutL homolog 1)
- SDHC (succinate dehydrogenase complex subunit C)
- JAK2 (Janus kinase 2)
- GPC3 (glypican 3)
- CPOX (coproporphyrinogen oxidase)
- DIS3L2 (DIS3 like 3'-5' exoribonuclease 2)
- BAZ1B (bromodomain adjacent to zinc finger domain 1B)
- EPOR (erythropoietin receptor)
- IL12A-AS1 (IL12A antisense RNA 1)
- TSC1 (TSC complex subunit 1)
- PRSS2 (serine protease 2)
- MT-CO3 (mitochondrially encoded cytochrome c oxidase III)
- TBL2 (transducin beta like 2)
- MT-ND4 (mitochondrially encoded NADH dehydrogenase 4)
- TNFRSF1A (TNF receptor superfamily member 1A)
- IL12A (interleukin 12A)
- CTRC (chymotrypsin C)
- GCGR (glucagon receptor)
- MPL (MPL proto-oncogene, thrombopoietin receptor)
- BRCA1 (BRCA1 DNA repair associated)
- GNA11 (G protein subunit alpha 11)
- ADA2 (adenosine deaminase 2)
- GTF2IRD1 (GTF2I repeat domain containing 1)
- GTF2I (general transcription factor IIi)
- MLYCD (malonyl-CoA decarboxylase)
- EWSR1 (EWS RNA binding protein 1)
- BMPR1A (bone morphogenetic protein receptor type 1A)
- APC (APC regulator of Wnt signaling pathway)
- MT-TH (mitochondrially encoded tRNA histidine)
- H19 (H19 imprinted maternally expressed transcript)
- MT-ND1 (mitochondrially encoded NADH dehydrogenase 1)
- TGFBR2 (transforming growth factor beta receptor 2)
- CCR1 (C-C motif chemokine receptor 1)
- SERPING1 (serpin family G member 1)
- OPLAH (5-oxoprolinase, ATP-hydrolysing)
- CLDN16 (claudin 16)
- RET (ret proto-oncogene)
- ELN (elastin)
- SLC40A1 (solute carrier family 40 member 1)
- SDHB (succinate dehydrogenase complex iron sulfur subunit B)
- SEMA3C (semaphorin 3C)
- PIGT (phosphatidylinositol glycan anchor biosynthesis class T)
- HPS1 (HPS1 biogenesis of lysosomal organelles complex 3 subunit 1)
- MT-ND5 (mitochondrially encoded NADH dehydrogenase 5)
- IL23R (interleukin 23 receptor)
- PALLD (palladin, cytoskeletal associated protein)

Gene set: Abdominal discomfort
